Organism: Sus scrofa
Source: Gene Ontology annotations
Aspect: molecular function
Evidence codes: IEA electronic annotation

Genes annotated directly (2):
- VTN (vitronectin): enables, IEA
- PLAUR (plasminogen activator, urokinase receptor): enables, IEA

Further genes annotated to more specific terms (8):
SVEP1, ITGA11, MADCAM1, ITGA1, ITGA10, ITGA2, ITGB1, EMILIN1

GO term: cell-matrix adhesion mediator activity
The binding by a cell-adhesion protein on the cell surface to an extracellular matrix component, to mediate adhesion of the cell to the extracellular matrix.
Identifier: GO:0098634
Synonyms: cell-matrix adhesion molecule; protein binding involved in cell-matrix adhesion
Parent terms: is a cell adhesion mediator activity
Child terms with annotated genes: collagen binding involved in cell-matrix adhesion (5); integrin binding involved in cell-matrix adhesion (4)
